# desmopressin

Organism: Homo sapiens
Source: Harmonizome dataset Guide to Pharmacology Chemical Ligands of Receptors
Set type: ligand (chemical)
Association: receptor-ligand (chemical) associations by expert curation
Measurement: association by literature curation

A synthetic analogue of vasopressin in which 3-mercaptopropionic acid replaces the cysteine residue at position 1 and D-arginine replaces the residue at position 8. An antidiuretic, it increases urine concentration and decreases urine production, and is used (usually as the trihydrate of the acetic acid salt) to prevent and control excessive thirst, urination, and dehydration caused by injury, surgery, and certain medical conditions. It is also used in the diagnosis and treatment of cranial diabetes insipidus and in tests of renal function. (Chemical Entities of Biological Interest Ontology, CHEBI_4450)

Genes (4):
AVPR1A, AVPR1B, AVPR2, OXTR

Link: http://www.guidetopharmacology.org/GRAC/LigandDisplayForward?ligandId=2182
